Organism: Homo sapiens
Source: miEAA, miRTarBase mature

microRNAs (12):
hsa-miR-215-5p, hsa-miR-24-3p, hsa-miR-141-5p, hsa-miR-2355-5p, hsa-let-7e-5p, hsa-miR-193b-3p, hsa-miR-192-5p, hsa-miR-4762-5p, hsa-miR-3914, hsa-miR-615-3p, hsa-miR-6793-3p, hsa-miR-10a-5p

microRNA set: ARHGAP19
